Organism: Bos taurus
Source: Gene Ontology annotations
Aspect: cellular component
Evidence codes: IEA electronic annotation; ISS sequence or structural similarity

Genes annotated directly (2):
- SMPD1 (sphingomyelin phosphodiesterase 1): located in, ISS; IEA
- TLR9 (toll like receptor 9): located in, IEA; ISS

Genes annotated directly: located in, IEA (6):
- PRKCD (protein kinase C delta)
- RAP2A (RAP2A, member of RAS oncogene family)
- RASEF (RAS and EF-hand domain containing)
- RUFY3 (RUN and FYVE domain containing 3)
- RUFY4 (RUN and FYVE domain containing 4)
- TPCN1 (two pore segment channel 1)

Further genes annotated to more specific terms (5):
- RNF167 (ring finger protein 167)
- SLC15A4 (solute carrier family 15 member 4)
- STING1 (stimulator of interferon response cGAMP interactor 1)
- TPCN2 (two pore segment channel 2)
- TASL (TLR adaptor interacting with endolysosomal SLC15A4)

GO term: endolysosome
An transient hybrid organelle formed by fusion of a late endosome with a lysosome, and in which active degradation takes place.
Identifier: GO:0036019
Parent terms: is a lysosome; is a endosome
Child terms with annotated genes: endolysosome membrane (5)
